microRNA set: COPI-coated vesicle (GO:0030137)
Species: Homo sapiens
Database: miEAA, GO Annotations indirect mature

microRNAs (161):
hsa-let-7b-5p, hsa-miR-1184, hsa-miR-1205, hsa-miR-124-3p, hsa-miR-1262, hsa-miR-1273h-5p, hsa-miR-1288-5p, hsa-miR-1292-5p, hsa-miR-1301-3p, hsa-miR-140-3p, hsa-miR-149-3p, hsa-miR-17-3p, hsa-miR-17-5p, hsa-miR-1827, hsa-miR-186-5p, hsa-miR-187-3p, hsa-miR-1910-3p, hsa-miR-192-5p, hsa-miR-193b-3p, hsa-miR-215-5p, hsa-miR-219a-1-3p, hsa-miR-219a-2-3p, hsa-miR-219b-3p, hsa-miR-302f, hsa-miR-3064-3p,
hsa-miR-3074-5p, hsa-miR-30a-5p, hsa-miR-30b-3p, hsa-miR-30b-5p, hsa-miR-30c-1-3p, hsa-miR-30c-2-3p, hsa-miR-30c-5p, hsa-miR-30d-5p, hsa-miR-30e-5p, hsa-miR-3122, hsa-miR-3123, hsa-miR-3124-3p, hsa-miR-3125, hsa-miR-3127-3p, hsa-miR-3158-5p, hsa-miR-3170, hsa-miR-342-5p, hsa-miR-3613-3p, hsa-miR-3614-5p, hsa-miR-3689a-3p, hsa-miR-3689b-3p, hsa-miR-3689c, hsa-miR-3689d, hsa-miR-375-3p, hsa-miR-3913-5p,
hsa-miR-3916, hsa-miR-3929, hsa-miR-4259, hsa-miR-4303, hsa-miR-4330, hsa-miR-4425, hsa-miR-4433a-3p, hsa-miR-4452, hsa-miR-4457, hsa-miR-4471, hsa-miR-4474-3p, hsa-miR-4478, hsa-miR-449b-3p, hsa-miR-450a-1-3p, hsa-miR-450b-3p, hsa-miR-4514, hsa-miR-452-5p, hsa-miR-4649-3p, hsa-miR-4651, hsa-miR-4655-5p, hsa-miR-4664-5p, hsa-miR-4668-5p, hsa-miR-4676-3p, hsa-miR-4682, hsa-miR-4692,
hsa-miR-4699-3p, hsa-miR-4701-3p, hsa-miR-4710, hsa-miR-4713-3p, hsa-miR-4722-5p, hsa-miR-4728-5p, hsa-miR-4731-3p, hsa-miR-4764-5p, hsa-miR-4766-5p, hsa-miR-4768-3p, hsa-miR-4786-3p, hsa-miR-4786-5p, hsa-miR-4801, hsa-miR-485-3p, hsa-miR-485-5p, hsa-miR-488-3p, hsa-miR-493-3p, hsa-miR-5047, hsa-miR-5089-5p, hsa-miR-513c-5p, hsa-miR-514b-5p, hsa-miR-539-3p, hsa-miR-548aa, hsa-miR-548ap-3p, hsa-miR-548t-3p,
hsa-miR-5571-5p, hsa-miR-5572, hsa-miR-5681a, hsa-miR-570-3p, hsa-miR-571, hsa-miR-597-3p, hsa-miR-604, hsa-miR-608, hsa-miR-615-3p, hsa-miR-638, hsa-miR-642b-5p, hsa-miR-647, hsa-miR-6500-3p, hsa-miR-6502-3p, hsa-miR-6511a-5p, hsa-miR-6513-5p, hsa-miR-665, hsa-miR-6728-5p, hsa-miR-6730-5p, hsa-miR-6736-5p, hsa-miR-6737-5p, hsa-miR-6739-3p, hsa-miR-6742-3p, hsa-miR-6747-5p, hsa-miR-6756-3p,
hsa-miR-6757-5p, hsa-miR-6762-3p, hsa-miR-6765-3p, hsa-miR-6776-5p, hsa-miR-6779-5p, hsa-miR-6780a-5p, hsa-miR-6785-5p, hsa-miR-6786-3p, hsa-miR-6788-5p, hsa-miR-6799-5p, hsa-miR-6804-5p, hsa-miR-6808-5p, hsa-miR-6812-5p, hsa-miR-6819-5p, hsa-miR-6840-3p, hsa-miR-6851-5p, hsa-miR-6855-5p, hsa-miR-6859-5p, hsa-miR-6871-5p, hsa-miR-6883-5p, hsa-miR-6884-5p, hsa-miR-6893-5p, hsa-miR-7-5p, hsa-miR-7106-5p, hsa-miR-7152-5p,
hsa-miR-7156-3p, hsa-miR-7160-5p, hsa-miR-769-3p, hsa-miR-7851-3p, hsa-miR-7854-3p, hsa-miR-8059, hsa-miR-887-5p, hsa-miR-892c-3p, hsa-miR-92a-1-5p, hsa-miR-93-3p, hsa-miR-940
